microRNA set: TAF1B
Species: Homo sapiens
Database: miEAA, NPInter mature

microRNAs (14):
- hsa-miR-130a-3p
- hsa-miR-130b-3p
- hsa-miR-151a-3p
- hsa-miR-205-5p
- hsa-miR-301a-3p
- hsa-miR-301b-3p
- hsa-miR-31-5p
- hsa-miR-3666
- hsa-miR-369-3p
- hsa-miR-4295
- hsa-miR-454-3p
- hsa-miR-455-3p
- hsa-miR-532-3p
- hsa-miR-744-3p
